# LINC02603

Organism: Homo sapiens
Source: Enrichr library lncHUB lncRNA Co-Expression
Set type: genes whose expression correlates most with the named gene across public RNA-seq samples
Resource: https://amp.pharm.mssm.edu/lnchub/

Genes (100):
- ADAM20 (ADAM metallopeptidase domain 20)
- AGO3 (argonaute RISC catalytic component 3)
- ANKAR (ankyrin and armadillo repeat containing)
- ANKRD36 (ankyrin repeat domain 36)
- ANKRD36B (ankyrin repeat domain 36B)
- ANKRD36C (ankyrin repeat domain 36C)
- ANKRD61 (ankyrin repeat domain 61)
- ATAD2B (ATPase family AAA domain containing 2B)
- BAZ2B (bromodomain adjacent to zinc finger domain 2B)
- BDP1 (BDP1 general transcription factor IIIB subunit)
- BIRC6 (baculoviral IAP repeat containing 6)
- BLTP1 (bridge-like lipid transfer protein family member 1)
- BRWD1 (bromodomain and WD repeat domain containing 1)
- C11orf65 (chromosome 11 open reading frame 65)
- CCDC7 (coiled-coil domain containing 7)
- CHD2 (chromodomain helicase DNA binding protein 2)
- CHD9 (chromodomain helicase DNA binding protein 9)
- CPLANE1 (ciliogenesis and planar polarity effector complex subunit 1)
- DGKH (diacylglycerol kinase eta)
- EBLN2 (endogenous Bornavirus like nucleoprotein 2)
- ERCC6L2 (ERCC excision repair 6 like 2)
- FSIP2 (fibrous sheath interacting protein 2)
- GCNT7 (glucosaminyl (N-acetyl) transferase family member 7)
- GDAP2 (ganglioside induced differentiation associated protein 2)
- GPR18 (G protein-coupled receptor 18)
- GPR52 (G protein-coupled receptor 52)
- HAPSTR1 (HUWE1 associated protein modifying stress responses)
- HMBOX1 (homeobox containing 1)
- INO80D (INO80 complex subunit D)
- KCNRG (potassium channel regulator)
- KIAA0825 (KIAA0825)
- KMT2C (lysine methyltransferase 2C)
- LCOR (ligand dependent nuclear receptor corepressor)
- MAP3K2 (mitogen-activated protein kinase kinase kinase 2)
- MBD5 (methyl-CpG binding domain protein 5)
- MON2 (MON2 regulator of endosome-to-Golgi trafficking)
- MYSM1 (Myb like, SWIRM and MPN domains 1)
- N4BP2L2 (NEDD4 binding protein 2 like 2)
- NEBL (nebulette)
- NFAT5 (nuclear factor of activated T cells 5)
- NHLRC2 (NHL repeat containing 2)
- NKTR (natural killer cell triggering receptor)
- NOTCH2NLA (notch 2 N-terminal like A)
- NUFIP2 (nuclear FMR1 interacting protein 2)
- OCLM
- OR1L6 (olfactory receptor family 1 subfamily L member 6)
- PBOV1 (prostate and breast cancer overexpressed 1)
- PHC3 (polyhomeotic homolog 3)
- PLEKHA3 (pleckstrin homology domain containing A3)
- POU5F2 (POU domain class 5, transcription factor 2)
- PRSS48 (serine protease 48)
- PUS7L (pseudouridine synthase 7 like)
- RBM12B (RNA binding motif protein 12B)
- RC3H1 (ring finger and CCCH-type domains 1)
- RGPD6 (RANBP2 like and GRIP domain containing 6)
- SHPRH (SNF2 histone linker PHD RING helicase)
- SLC60A2 (solute carrier family 60 member 2)
- SLC9C1 (solute carrier family 9 member C1)
- SMG1 (SMG1 nonsense mediated mRNA decay associated PI3K related kinase)
- SPATA31G1 (SPATA31 subfamily G member 1)
- SPDYE1 (speedy/RINGO cell cycle regulator family member E1)
- SPDYE16 (speedy/RINGO cell cycle regulator family member E16)
- SPDYE5 (speedy/RINGO cell cycle regulator family member E5)
- SREK1 (splicing regulatory glutamic acid and lysine rich protein 1)
- TAS2R13 (taste 2 receptor member 13)
- TAS2R19 (taste 2 receptor member 19)
- TAS2R20 (taste 2 receptor member 20)
- TAS2R3 (taste 2 receptor member 3)
- TAS2R30 (taste 2 receptor member 30)
- TAS2R31 (taste 2 receptor member 31)
- TAS2R4 (taste 2 receptor member 4)
- TAS2R46 (taste 2 receptor member 46)
- TAS2R50 (taste 2 receptor member 50)
- TNRC6B (trinucleotide repeat containing adaptor 6B)
- TRIM13 (tripartite motif containing 13)
- TYW5 (tRNA-yW synthesizing protein 5)
- UBN2 (ubinuclein 2)
- USP34 (ubiquitin specific peptidase 34)
- USP45 (ubiquitin specific peptidase 45)
- VPS13A (vacuolar protein sorting 13 homolog A)
- VPS13B (vacuolar protein sorting 13 homolog B)
- VPS13C (vacuolar protein sorting 13 homolog C)
- WDR74 (WD repeat domain 74)
- ZBED6 (zinc finger BED-type containing 6)
- ZBTB37 (zinc finger and BTB domain containing 37)
- ZDHHC21 (zDHHC palmitoyltransferase 21)
- ZNF124 (zinc finger protein 124)
- ZNF141 (zinc finger protein 141)
- ZNF451 (zinc finger protein 451)
- ZNF460 (zinc finger protein 460)
- ZNF484 (zinc finger protein 484)
- ZNF493 (zinc finger protein 493)
- ZNF518A (zinc finger protein 518A)
- ZNF717 (zinc finger protein 717)
- ZNF782 (zinc finger protein 782)
- ZNF808 (zinc finger protein 808)
- ZNF81 (zinc finger protein 81)
- ZNF852 (zinc finger protein 852)
- ZNF891 (zinc finger protein 891)
- ZNF91 (zinc finger protein 91)
